Gene set: positive regulation of interferon-beta production
Species: Homo sapiens
Database: Harmonizome dataset GO Biological Process Annotations
Description: Any process that activates or increases the frequency, rate, or extent of interferon-beta production. (Gene Ontology, GO_0032728)
Link: http://amigo.geneontology.org/amigo/term/GO:0032728
Set type: biological process
Association: gene-biological process associations from curated gene annotations
Measurement: association by literature curation

Genes (24):
- DDX3X (DEAD-box helicase 3 X-linked)
- IRF3 (interferon regulatory factor 3)
- RIPK2 (receptor interacting serine/threonine kinase 2)
- IRF5 (interferon regulatory factor 5)
- TLR9 (toll like receptor 9)
- POLR3F (RNA polymerase III subunit F)
- POLR3G (RNA polymerase III subunit G)
- POLR3A (RNA polymerase III subunit A)
- RNF135 (ring finger protein 135)
- POLR3C (RNA polymerase III subunit C)
- MAVS (mitochondrial antiviral signaling protein)
- TLR8 (toll like receptor 8)
- TBK1 (TANK binding kinase 1)
- POLR3B (RNA polymerase III subunit B)
- TLR3 (toll like receptor 3)
- IRF1 (interferon regulatory factor 1)
- POLR3D (RNA polymerase III subunit D)
- TLR7 (toll like receptor 7)
- TLR2 (toll like receptor 2)
- RIGI (RNA sensor RIG-I)
- IRF7 (interferon regulatory factor 7)
- TICAM1 (TIR domain containing adaptor molecule 1)
- TLR4 (toll like receptor 4)
- IFIH1 (interferon induced with helicase C domain 1)
